Organism: Homo sapiens
Source: Rat Genome Database disease ontology annotations
Evidence codes: IAGP association of genotype and phenotype

Genes annotated directly (1):
- ACP4 (acid phosphatase 4): IAGP from ClinVar; IAGP from OMIM; IAGP from ClinVar PMID:25741868; 2 more

Disease: amelogenesis imperfecta type 1J
An amelogenesis imperfecta that has material basis in homozygous mutation in the ACPT on chromosome 19q13.
Identifier: DOID:0080953
Synonyms: ACP4-RELATED CONDITION; AI1J; Amelogenesis Imperfecta Type IJ
Parent terms: is a autosomal recessive disease; is a amelogenesis imperfecta
